GO term: phosphatidylinositol 3-kinase/protein kinase B signal transduction
Species: Dictyostelium discoideum
Database: Gene Ontology annotations
Description: An intracellular signaling cassette that starts with phosphatidylinositol 3-kinase (PI3K) activation, production of phosphatidylinositol 3-phosphate (PI3P), activation of PDK1, which recruits and ending with the activation of protein kinase B (PKB, also known as Akt). PI3K is activated by cell surface receptors. Note that PTEN is an inhibitor of the pathway.
Identifier: GO:0043491
Synonyms: phosphatidylinositol 3-kinase signaling/protein kinase B signal transduction; PI3K-PKB/Akt pathway; PI3K/Akt signal transduction; PI3K/PKB signal transduction
Parent terms: is a intracellular signaling cassette
Aspect: biological process
Evidence codes: IBA biological aspect of ancestor; IGI genetic interaction; IMP mutant phenotype

Genes annotated directly (5):
- pikA (phosphatidylinositol-4,5-diphosphate 3-kinase): acts upstream of or within, IGI with pikB PMID:12062104 | involved in, IBA
- pikB (phosphatidylinositol-4,5-diphosphate 3-kinase): involved in, IGI with pikA PMID:12062104; IBA
- pten (3-phosphatidylinositol 3-phosphatase): acts upstream of or within, IMP PMID:12062104
- racC (Rho GTPase): acts upstream of or within, IMP PMID:16968699
- rasC (Ras GTPase): acts upstream of or within, IMP PMID:15878331

Genes annotated directly: involved in, IBA (4):
- pikC (phosphatidylinositol-4,5-diphosphate 3-kinase)
- pikF (phosphatidylinositol 3-kinase)
- pikG (phosphatidylinositol 3-kinase)
- pikH (Phosphatidylinositol 3-kinase)
